HOXB4 (homeobox B4)
Homo sapiens, ChIP-Atlas target genes

Method: ChIP-seq peaks within 1 kb of the transcription start site, averaged over public experiments; at most 1,000 genes are listed

Genes ranked by mean peak score (24):
- MTRNR2L2 (MT-RNR2 like 2 (pseudogene))
- RGPD2 (RANBP2 like and GRIP domain containing 2)
- RGPD1 (RANBP2 like and GRIP domain containing 1)
- MTRNR2L8 (MT-RNR2 like 8 (pseudogene))
- MTRNR2L9 (MT-RNR2 like 9 (pseudogene))
- MTRNR2L6 (MT-RNR2 like 6 (pseudogene))
- MTRNR2L1 (MT-RNR2 like 1 (pseudogene))
- ZNF335 (zinc finger protein 335)
- MTRNR2L3 (MT-RNR2 like 3 (pseudogene))
- ILF3 (interleukin enhancer binding factor 3)
- PABPN1 (poly(A) binding protein nuclear 1)
- C12orf57 (chromosome 12 open reading frame 57)
- UBE2Q1 (ubiquitin conjugating enzyme E2 Q1)
- FLOT1 (flotillin 1)
- ZBTB45 (zinc finger and BTB domain containing 45)
- ARL5A (ARF like GTPase 5A)
- VARS1 (valyl-tRNA synthetase 1)
- POLG2 (DNA polymerase gamma 2, accessory subunit)
- NPAS4 (neuronal PAS domain protein 4)
- IQSEC3 (IQ motif and Sec7 domain ArfGEF 3)
- ZNF84 (zinc finger protein 84)
- MAPK8IP2 (mitogen-activated protein kinase 8 interacting protein 2)
- PRDM16 (PR/SET domain 16)
- CDH1 (cadherin 1)
